EP400 (E1A binding protein p400) (part 2 of 5)
Homo sapiens, GTRD 20.06

Method: at least one ChIP-seq meta-cluster of the factor in the promoter, -1000 to +100 bp from the transcription start site

Bound genes, continued:
CSRNP1, CSRNP2, CSRNP3, CSRP1, CSRP1-AS1, CSRP2, CST3, CSTB, CSTF1, CSTF2, CSTF3, CSTF3-DT, CT45A1, CT62, CT66, CT75, CTBP1, CTBP1-DT, CTBP2, CTBS, CTC1, CTCF, CTDNEP1, CTDP1, CTDP1-DT,
CTDSP1, CTDSP2, CTDSPL, CTDSPL2, CTH, CTHRC1, CTIF, CTLA4, CTNNA1, CTNNA2, CTNNAL1, CTNNB1, CTNNBIP1, CTNNBL1, CTNND1, CTNND2, CTPS1, CTPS2, CTR9, CTSA, CTSB, CTSC, CTSD, CTSF, CTSV,
CTTN, CTU1, CTU2, CTXN1, CUEDC1, CUEDC2, CUL1, CUL2, CUL3, CUL4A, CUL4B, CUL5, CUL7, CUL9, CUTA, CUTC, CUX1, CWC15, CWC22, CWC25, CWC27, CWF19L1, CWH43, CXCL3, CXCR4,
CXorf38, CXorf58, CXXC1, CXXC4, CYB561, CYB561A3, CYB561D1, CYB561D2, CYB5A, CYB5B, CYB5D1, CYB5D2, CYB5R1, CYB5R2, CYB5R3, CYB5R4, CYB5R5, CYBC1, CYC1, CYCS, CYFIP2, CYP1A1, CYP20A1, CYP2E1, CYP2R1,
CYP2U1, CYP39A1, CYP4V2, CYP51A1, CYP51A1-AS1, CYP7B1, CYREN, CYRIB, CYSTM1, CYTH1, CYTH2, CYYR1-AS1, CZIB, CZIB-DT, D2HGDH, DAAM1, DAB1, DACH1, DACT1, DACT3-AS1, DAG1, DAGLB, DALRD3, DANCR, DAND5,
DAO, DAP, DAP3, DAPK3, DARS1, DARS1-AS1, DAXX, DAZAP1, DAZAP2, DBF4, DBF4B, DBI, DBIL5P, DBN1, DBNDD1, DBNDD2, DBNL, DBP, DBR1, DBT, DCAF1, DCAF10, DCAF11, DCAF12, DCAF13,
DCAF16, DCAF17, DCAF4, DCAF5, DCAF6, DCAF8, DCAKD, DCBLD2, DCDC1, DCDC2B, DCHS2, DCK, DCLK2, DCLK3, DCLRE1A, DCLRE1B, DCLRE1C, DCP1A, DCP1B, DCPH1, DCT, DCTD, DCTN1, DCTN2, DCTN3,
DCTN4, DCTN5, DCTN6, DCTN6-DT, DCTPP1, DCUN1D2, DCUN1D3, DCUN1D4, DCUN1D5, DCXR, DCXR-DT, DDA1, DDB1, DDB2, DDHD1, DDHD1-DT, DDHD2, DDI2, DDIT3, DDIT4, DDN, DDN-AS1, DDOST, DDR1, DDX1,
DDX10, DDX11, DDX11-AS1, DDX11L10, DDX11L2, DDX17, DDX18, DDX19A, DDX19A-DT, DDX19B, DDX20, DDX21, DDX23, DDX24, DDX25, DDX27, DDX31, DDX39A, DDX39B, DDX39B-AS1, DDX3X, DDX3Y, DDX4, DDX41, DDX42,
DDX46, DDX47, DDX49, DDX5, DDX50, DDX51, DDX52, DDX54, DDX55, DDX56, DDX59, DDX6, DDX60L, DEAF1, DECR2, DEDD, DEDD2, DEF8, DEFB1, DEGS1, DEGS2, DEK, DELE1, DEMA1, DENND10,
DENND11, DENND1A, DENND1B, DENND2A, DENND2B, DENND3, DENND3-AS1, DENND4A, DENND4B, DENND4C, DENND5A, DENND5B, DENND5B-AS1, DENND6A, DENND6B, DENR, DEPDC1, DEPDC1-AS1, DEPDC1B, DEPDC4, DEPDC5, DEPDC7, DEPP1, DEPTOR, DERA,
DERL1, DERL2, DESI1, DESI2, DET1, DEXI, DFFA, DFFB, DGAT1, DGAT2, DGAT2-DT, DGCR2, DGCR8, DGKA, DGKB, DGKE, DGKH, DGKQ, DGLUCY, DGUOK, DGUOK-AS1, DHCR24, DHCR7, DHCR7-DT, DHDDS,
DHDH, DHFR, DHFR2, DHH-AS1, DHODH, DHPS, DHRS1, DHRS12, DHRS13, DHRS3, DHRS4-AS1, DHRS4L1, DHRS4L2, DHTKD1, DHX15, DHX16, DHX29, DHX30, DHX32, DHX33, DHX34, DHX35, DHX36, DHX37, DHX38,
DHX40, DHX8, DHX9, DIABLO, DIAPH1, DIAPH1-AS1, DIAPH2, DIAPH3, DICER1, DICER1-AS1, DIDO1, DIMT1, DIP2A, DIP2C, DIP2C-AS1, DIPK1B, DIPK2A, DIRAS2, DIS3, DIS3L, DIS3L-AS1, DIS3L2, DISC1, DISP3, DIXDC1,
DKC1, DKFZP434A062, DLAT, DLC1, DLD, DLEU1-AS1, DLEU2, DLG1, DLG1-AS1, DLG2, DLG3, DLG3-AS1, DLG4, DLG5, DLGAP3, DLGAP4, DLGAP4-AS1, DLGAP5, DLL1, DLL3, DLL4, DLST, DLX1, DLX3, DLX4,
DMAC2, DMAC2L, DMAP1, DMC1, DMD, DMGDH, DMPK, DMRTA1, DMTF1, DMTF1-AS1, DMWD, DMXL1, DMXL2, DNA2, DNAAF10, DNAAF19, DNAAF3, DNAAF4, DNAAF4-CCPG1, DNAAF5, DNAAF8, DNAAF9, DNAH14, DNAH17, DNAH2,
DNAH6, DNAH7, DNAH9, DNAI1, DNAI2, DNAI4, DNAI7, DNAJA1, DNAJA2, DNAJA2-DT, DNAJA3, DNAJA4-DT, DNAJB1, DNAJB11, DNAJB12, DNAJB14, DNAJB2, DNAJB4, DNAJB5, DNAJB5-DT, DNAJB6, DNAJB9, DNAJC1, DNAJC10, DNAJC11,
DNAJC12, DNAJC13, DNAJC14, DNAJC16, DNAJC17, DNAJC19, DNAJC2, DNAJC21, DNAJC24, DNAJC25, DNAJC25-GNG10, DNAJC27, DNAJC27-AS1, DNAJC3, DNAJC3-DT, DNAJC30, DNAJC4, DNAJC5, DNAJC6, DNAJC7, DNAJC8, DNAJC9-AS1, DNAL1, DNASE1, DNASE1L1,
DNASE1L2, DNASE1L3, DNASE2, DNHD1, DNLZ, DNM1, DNM1L, DNMT1, DNMT3A, DNMT3B, DNPEP, DNPEP-AS1, DNPH1, DNTTIP1, DNTTIP2, DOC2A, DOCK11, DOCK2, DOCK4, DOCK7, DOCK7-DT, DOCK8, DOHH, DOK1, DOK4,
DOK6, DOLK, DOLPP1, DONSON, DOP1A, DOP1B, DORIP1, DOT1L, DPAGT1, DPCD, DPF1, DPF2, DPF3, DPH1, DPH2, DPH3, DPH5, DPH5-DT, DPH6-DT, DPH7, DPM1, DPM2, DPP3, DPP4, DPP6,
DPP8, DPP9, DPRX, DPY19L1, DPY19L2, DPY19L2P2, DPY19L3, DPY19L3-DT, DPY19L4, DPY30, DPYSL2, DPYSL3, DPYSL5, DR1, DRAM1, DRAM2, DRAP1, DRAXIN, DRC10, DRC2, DRC3, DRC4, DRC7, DRC8, DRC9,
DRD3, DRD4, DRG1, DRG2, DRGX, DROSHA, DSCAM, DSCC1, DSE, DSN1, DST, DSTN, DTD1, DTD2, DTHD1, DTL, DTNB, DTNBP1, DTWD1, DTWD2, DTX3L, DTYMK, DUS1L, DUS2, DUS3L,
DUS4L, DUSP1, DUSP10, DUSP11, DUSP12, DUSP14, DUSP15, DUSP16, DUSP18, DUSP2, DUSP22, DUSP23, DUSP26, DUSP28, DUSP3, DUSP7, DUSP8, DUT, DUT-AS1, DVL2, DVL3, DXO, DYDC1, DYDC2, DYM,
DYNC1H1, DYNC1I2, DYNC1LI1, DYNC1LI2, DYNC1LI2-DT, DYNC2H1, DYNC2I1, DYNC2I2, DYNLL1, DYNLL2, DYNLL2-DT, DYNLRB1, DYNLRB2, DYNLT1, DYNLT2, DYNLT2B, DYNLT3, DYRK1A, DYRK1B, DYRK2, DYRK3, DYRK3-AS1, DYRK4, DZANK1, DZIP3,
E2F1, E2F2, E2F3, E2F4, E2F5, E2F6, E2F7, E2F8, E4F1, EAF1, EAF2, EAPP, EARS2, EBAG9, EBF1, EBF2, EBLN3P, EBNA1BP2, EBP, EBPL, ECD, ECE1, ECE2, ECH1, ECHDC1,
ECHDC2, ECHDC3, ECHS1, ECI1, ECI2, ECI2-DT, ECPAS, ECSIT, ECT2, EDC3, EDC4, EDEM1, EDEM2, EDEM3, EDF1, EDIL3-DT, EDN2, EDRF1, EDRF1-DT, EEA1, EED, EEF1A1, EEF1A1P21, EEF1A1P22, EEF1A1P23,
EEF1AKMT2, EEF1AKMT3, EEF1B2, EEF1D, EEF1E1, EEF1G, EEF2, EEF2K, EEF2KMT, EEFSEC, EFCAB10, EFCAB11, EFCAB12, EFCAB13, EFCAB14, EFCAB5, EFCAB6, EFCAB6-DT, EFCAB7, EFEMP2, EFHB, EFHC1, EFHC2, EFHD2, EFL1,
EFNA1, EFNA3, EFNA4, EFNA4-EFNA3, EFNA5, EFNB3, EFR3B, EFTUD2, EGFL7, EGLN2, EGLN3, EGR1, EGR3, EGR4, EHD1, EHMT1, EHMT2, EI24, EID1, EIF1, EIF1AD, EIF1AX, EIF1AY, EIF1B, EIF2A,
EIF2AK1, EIF2AK2, EIF2AK3, EIF2AK3-DT, EIF2AK4, EIF2B1, EIF2B2, EIF2B3, EIF2B5, EIF2D, EIF2S1, EIF2S2, EIF2S3, EIF3A, EIF3B, EIF3D, EIF3E, EIF3F, EIF3G, EIF3H, EIF3I, EIF3J, EIF3J-DT, EIF3K, EIF3L,
EIF3M, EIF4A1, EIF4A2, EIF4A3, EIF4B, EIF4E2, EIF4EBP1, EIF4EBP3, EIF4ENIF1, EIF4G1, EIF4G2, EIF4G3, EIF4H, EIF5, EIF5A, EIF5A2, EIF5B, EIF6, EIPR1, ELAC1, ELAC2, ELAPOR1, ELAPOR2, ELAVL1, ELAVL2,
ELAVL3, ELAVL4, ELF1, ELF2, ELFN1, ELK1, ELK4, ELL, ELL2, ELL3, ELMO2, ELMO3, ELMOD2, ELMOD3, ELOA, ELOA-AS1, ELOB, ELOC, ELOVL1, ELOVL2-AS1, ELOVL4, ELOVL5, ELOVL6, ELOVL7, ELP1,
ELP2, ELP3, ELP4, ELP5, ELP6, EMC1, EMC1-AS1, EMC10, EMC2, EMC3, EMC4, EMC6, EMC7, EMC8, EMC9, EME1, EME2, EMG1, EMG1-1, EML2, EML3, EML4, EML6, EMP2, EMP3,
EMSY, EMX1, EMX2, EN2, EN2-DT, ENAH, ENC1, ENDOG, ENDOV, ENGASE, ENHO, ENKD1, ENKUR, ENO1, ENO1-AS1, ENO2, ENO3, ENO4, ENOPH1, ENOSF1, ENOX1, ENOX2, ENPP3, ENPP4, ENPP5,
ENPP7P10, ENPP7P7, ENSG00000004866, ENSG00000064489, ENSG00000100101, ENSG00000105793, ENSG00000105889, ENSG00000111671, ENSG00000111780, ENSG00000111850, ENSG00000115239, ENSG00000116957, ENSG00000119812, ENSG00000120341, ENSG00000120709, ENSG00000124593, ENSG00000130703, ENSG00000132204, ENSG00000137843, ENSG00000139323, ENSG00000140650, ENSG00000141858, ENSG00000141979, ENSG00000142539, ENSG00000144455,
ENSG00000144785, ENSG00000145391, ENSG00000146147, ENSG00000146521, ENSG00000148362, ENSG00000149557, ENSG00000151327, ENSG00000152926, ENSG00000156273, ENSG00000157306, ENSG00000158169, ENSG00000159216, ENSG00000159239, ENSG00000163156, ENSG00000163602, ENSG00000164053, ENSG00000165121, ENSG00000166848, ENSG00000167774, ENSG00000168852, ENSG00000169084, ENSG00000169093, ENSG00000170919, ENSG00000171570, ENSG00000174403,
ENSG00000174840, ENSG00000175604, ENSG00000176124, ENSG00000176912, ENSG00000177738, ENSG00000177822, ENSG00000178882, ENSG00000180071, ENSG00000180385, ENSG00000180803, ENSG00000181222, ENSG00000182057, ENSG00000182257, ENSG00000182621, ENSG00000184220, ENSG00000186184, ENSG00000186301, ENSG00000186448, ENSG00000186493, ENSG00000186854, ENSG00000186940, ENSG00000187172, ENSG00000188002, ENSG00000188185, ENSG00000188223,
ENSG00000196096, ENSG00000196295, ENSG00000196605, ENSG00000196741, ENSG00000196951, ENSG00000197182, ENSG00000197536, ENSG00000197912, ENSG00000197943, ENSG00000198211, ENSG00000198738, ENSG00000198948, ENSG00000200084, ENSG00000200649, ENSG00000201592, ENSG00000203321, ENSG00000203441, ENSG00000203497, ENSG00000203546, ENSG00000203709, ENSG00000203761, ENSG00000203804, ENSG00000204060, ENSG00000204685, ENSG00000204860,
ENSG00000205361, ENSG00000205534, ENSG00000205622, ENSG00000205955, ENSG00000206120, ENSG00000206145, ENSG00000206417, ENSG00000212127, ENSG00000212743, ENSG00000212978, ENSG00000213160, ENSG00000213310, ENSG00000213888, ENSG00000213904, ENSG00000214347, ENSG00000214439, ENSG00000214546, ENSG00000214559, ENSG00000214826, ENSG00000215067, ENSG00000215154, ENSG00000215158, ENSG00000215223, ENSG00000215237, ENSG00000215367,
ENSG00000215440, ENSG00000215447, ENSG00000215464, ENSG00000215878, ENSG00000216331, ENSG00000216621, ENSG00000216721, ENSG00000216775, ENSG00000217643, ENSG00000217862, ENSG00000218586, ENSG00000218725, ENSG00000219368, ENSG00000219681, ENSG00000219993, ENSG00000220370, ENSG00000220804, ENSG00000220924, ENSG00000221031, ENSG00000221990, ENSG00000223398, ENSG00000223458, ENSG00000223473, ENSG00000223475, ENSG00000223508,
ENSG00000223635, ENSG00000223653, ENSG00000223725, ENSG00000223734, ENSG00000223745, ENSG00000223791, ENSG00000223797, ENSG00000223799, ENSG00000223847, ENSG00000223908, ENSG00000224007, ENSG00000224032, ENSG00000224043, ENSG00000224063, ENSG00000224086, ENSG00000224092, ENSG00000224128, ENSG00000224157, ENSG00000224167, ENSG00000224311, ENSG00000224322, ENSG00000224358, ENSG00000224367, ENSG00000224418, ENSG00000224441,
ENSG00000224467, ENSG00000224505, ENSG00000224565, ENSG00000224616, ENSG00000224647, ENSG00000224680, ENSG00000224857, ENSG00000224897, ENSG00000224988, ENSG00000225039, ENSG00000225167, ENSG00000225205, ENSG00000225216, ENSG00000225264, ENSG00000225302, ENSG00000225386, ENSG00000225446, ENSG00000225496, ENSG00000225513, ENSG00000225675, ENSG00000225727, ENSG00000225746, ENSG00000225760, ENSG00000225806, ENSG00000225807,
ENSG00000225850, ENSG00000225880, ENSG00000225975, ENSG00000225979, ENSG00000225981, ENSG00000226200, ENSG00000226212, ENSG00000226386, ENSG00000226389, ENSG00000226419, ENSG00000226435, ENSG00000226553, ENSG00000226570, ENSG00000226803, ENSG00000226819, ENSG00000226820, ENSG00000226853, ENSG00000226856, ENSG00000226864, ENSG00000226875, ENSG00000226912, ENSG00000226954, ENSG00000226964, ENSG00000226987, ENSG00000227014,
ENSG00000227073, ENSG00000227195, ENSG00000227398, ENSG00000227492, ENSG00000227495, ENSG00000227540, ENSG00000227543, ENSG00000227589, ENSG00000227644, ENSG00000227671, ENSG00000227706, ENSG00000227738, ENSG00000227753, ENSG00000227755, ENSG00000227775, ENSG00000228015, ENSG00000228043, ENSG00000228065, ENSG00000228144, ENSG00000228175, ENSG00000228201, ENSG00000228261, ENSG00000228265, ENSG00000228274, ENSG00000228288,
ENSG00000228293, ENSG00000228327, ENSG00000228350, ENSG00000228393, ENSG00000228404, ENSG00000228477, ENSG00000228611, ENSG00000228624, ENSG00000228737, ENSG00000228782, ENSG00000228801, ENSG00000228872, ENSG00000228903, ENSG00000228956, ENSG00000228958, ENSG00000229291, ENSG00000229338, ENSG00000229349, ENSG00000229388, ENSG00000229473, ENSG00000229497, ENSG00000229539, ENSG00000229582, ENSG00000229666, ENSG00000229758,
ENSG00000229766, ENSG00000229782, ENSG00000229862, ENSG00000229947, ENSG00000229970, ENSG00000230084, ENSG00000230124, ENSG00000230185, ENSG00000230216, ENSG00000230240, ENSG00000230258, ENSG00000230337, ENSG00000230339, ENSG00000230355, ENSG00000230428, ENSG00000230530, ENSG00000230555, ENSG00000230641, ENSG00000230658, ENSG00000230665, ENSG00000230910, ENSG00000230955, ENSG00000231079, ENSG00000231150, ENSG00000231154,
ENSG00000231188, ENSG00000231210, ENSG00000231294, ENSG00000231304, ENSG00000231584, ENSG00000231665, ENSG00000231697, ENSG00000231711, ENSG00000231728, ENSG00000231770, ENSG00000231840, ENSG00000231856, ENSG00000231881, ENSG00000231920, ENSG00000231991, ENSG00000232022, ENSG00000232044, ENSG00000232065, ENSG00000232098, ENSG00000232104, ENSG00000232352, ENSG00000232354, ENSG00000232504, ENSG00000233008, ENSG00000233203,
ENSG00000233246, ENSG00000233255, ENSG00000233383, ENSG00000233396, ENSG00000233483, ENSG00000233509, ENSG00000233514, ENSG00000233639, ENSG00000233674, ENSG00000233797, ENSG00000233806, ENSG00000233821, ENSG00000233825, ENSG00000233871, ENSG00000233928, ENSG00000233937, ENSG00000234062, ENSG00000234122, ENSG00000234233, ENSG00000234323, ENSG00000234336, ENSG00000234426, ENSG00000234494, ENSG00000234509, ENSG00000234636,
ENSG00000234685, ENSG00000234690, ENSG00000234692, ENSG00000234699, ENSG00000234928, ENSG00000234983, ENSG00000235010, ENSG00000235021, ENSG00000235035, ENSG00000235042, ENSG00000235052, ENSG00000235084, ENSG00000235159, ENSG00000235189, ENSG00000235214, ENSG00000235280, ENSG00000235286, ENSG00000235338, ENSG00000235354, ENSG00000235424, ENSG00000235501, ENSG00000235595, ENSG00000235701, ENSG00000235790, ENSG00000235910,
ENSG00000235944, ENSG00000236021, ENSG00000236153, ENSG00000236200, ENSG00000236244, ENSG00000236269, ENSG00000236352, ENSG00000236380, ENSG00000236514, ENSG00000236519, ENSG00000236540, ENSG00000236617, ENSG00000236643, ENSG00000236677, ENSG00000236797, ENSG00000236869, ENSG00000236939, ENSG00000237021, ENSG00000237053, ENSG00000237054, ENSG00000237138, ENSG00000237276, ENSG00000237298, ENSG00000237301, ENSG00000237380,
ENSG00000237382, ENSG00000237436, ENSG00000237643, ENSG00000237753, ENSG00000237786, ENSG00000237879, ENSG00000237945, ENSG00000237978, ENSG00000237980, ENSG00000238058, ENSG00000238094, ENSG00000238123, ENSG00000238266, ENSG00000238287, ENSG00000239523, ENSG00000239569, ENSG00000239881, ENSG00000239926, ENSG00000239969, ENSG00000239985, ENSG00000240050, ENSG00000240281, ENSG00000240790, ENSG00000241098, ENSG00000241859,
ENSG00000241990, ENSG00000242073, ENSG00000242267, ENSG00000242337, ENSG00000243024, ENSG00000243479, ENSG00000243498, ENSG00000243810, ENSG00000243993, ENSG00000244036, ENSG00000244239, ENSG00000244513, ENSG00000244560, ENSG00000244573, ENSG00000244619, ENSG00000244627, ENSG00000244879, ENSG00000245059, ENSG00000245281, ENSG00000245322, ENSG00000245330, ENSG00000245468, ENSG00000245526, ENSG00000245694, ENSG00000245768,
ENSG00000245904, ENSG00000245910, ENSG00000245958, ENSG00000246250, ENSG00000246263, ENSG00000246334, ENSG00000246560, ENSG00000246877, ENSG00000246889, ENSG00000246982, ENSG00000247199, ENSG00000247228, ENSG00000247317, ENSG00000247324, ENSG00000247735, ENSG00000248092, ENSG00000248101, ENSG00000248121, ENSG00000248127, ENSG00000248161, ENSG00000248275, ENSG00000248278, ENSG00000248334, ENSG00000248503, ENSG00000248528,
ENSG00000248637, ENSG00000248641, ENSG00000248676, ENSG00000248807, ENSG00000248925, ENSG00000248977, ENSG00000249065, ENSG00000249071, ENSG00000249085, ENSG00000249141, ENSG00000249209, ENSG00000249307, ENSG00000249460, ENSG00000249494, ENSG00000249519, ENSG00000249540, ENSG00000249572, ENSG00000249673, ENSG00000249679, ENSG00000249846, ENSG00000249898, ENSG00000249996, ENSG00000250061, ENSG00000250106, ENSG00000250159,
ENSG00000250222, ENSG00000250264, ENSG00000250299, ENSG00000250330, ENSG00000250644, ENSG00000250698, ENSG00000250938, ENSG00000250979, ENSG00000251131, ENSG00000251151, ENSG00000251161, ENSG00000251174, ENSG00000251209, ENSG00000251279, ENSG00000251396, ENSG00000251445, ENSG00000251508, ENSG00000251535, ENSG00000251537, ENSG00000251569, ENSG00000251844, ENSG00000252011, ENSG00000252139, ENSG00000252211, ENSG00000252230,
ENSG00000252719, ENSG00000252850, ENSG00000253100, ENSG00000253312, ENSG00000253320, ENSG00000253395, ENSG00000253477, ENSG00000253552, ENSG00000253553, ENSG00000253582, ENSG00000253603, ENSG00000253618, ENSG00000253669, ENSG00000253695, ENSG00000253841, ENSG00000253853, ENSG00000253917, ENSG00000253981, ENSG00000254010, ENSG00000254027, ENSG00000254333, ENSG00000254483, ENSG00000254489, ENSG00000254553, ENSG00000254635,
ENSG00000254678, ENSG00000254692, ENSG00000254699, ENSG00000254732, ENSG00000254762, ENSG00000254791, ENSG00000254829, ENSG00000254854, ENSG00000254860, ENSG00000254929, ENSG00000254957, ENSG00000254979, ENSG00000255073, ENSG00000255104, ENSG00000255121, ENSG00000255139, ENSG00000255145, ENSG00000255198, ENSG00000255234, ENSG00000255236, ENSG00000255254, ENSG00000255292, ENSG00000255330, ENSG00000255397, ENSG00000255432,
ENSG00000255439, ENSG00000255471, ENSG00000255508, ENSG00000255513, ENSG00000255517, ENSG00000255568, ENSG00000255585, ENSG00000255663, ENSG00000255835, ENSG00000255921, ENSG00000255966, ENSG00000255992, ENSG00000256028, ENSG00000256030, ENSG00000256073, ENSG00000256100, ENSG00000256196, ENSG00000256206, ENSG00000256377, ENSG00000256407, ENSG00000256500, ENSG00000256591, ENSG00000256632, ENSG00000256646, ENSG00000256725,
ENSG00000256742, ENSG00000256825, ENSG00000256861, ENSG00000256950, ENSG00000256966, ENSG00000257052, ENSG00000257065, ENSG00000257135, ENSG00000257155, ENSG00000257230, ENSG00000257252, ENSG00000257303, ENSG00000257327, ENSG00000257379, ENSG00000257433, ENSG00000257488, ENSG00000257489, ENSG00000257622, ENSG00000257643, ENSG00000257718, ENSG00000257800, ENSG00000257808, ENSG00000257839, ENSG00000257920, ENSG00000257921,
ENSG00000258017, ENSG00000258048, ENSG00000258072, ENSG00000258086, ENSG00000258101, ENSG00000258186, ENSG00000258285, ENSG00000258311, ENSG00000258325, ENSG00000258384, ENSG00000258446, ENSG00000258457, ENSG00000258465, ENSG00000258493, ENSG00000258511, ENSG00000258538, ENSG00000258539, ENSG00000258568, ENSG00000258569, ENSG00000258624, ENSG00000258633, ENSG00000258636, ENSG00000258653, ENSG00000258655, ENSG00000258665,
ENSG00000258666, ENSG00000258674, ENSG00000258675, ENSG00000258677, ENSG00000258704, ENSG00000258728, ENSG00000258748, ENSG00000258754, ENSG00000258777, ENSG00000258790, ENSG00000258900, ENSG00000258924, ENSG00000258957, ENSG00000258999, ENSG00000259053, ENSG00000259060, ENSG00000259066, ENSG00000259080, ENSG00000259115, ENSG00000259132, ENSG00000259164, ENSG00000259171, ENSG00000259242, ENSG00000259250, ENSG00000259251,
ENSG00000259257, ENSG00000259273, ENSG00000259316, ENSG00000259319, ENSG00000259338, ENSG00000259349, ENSG00000259404, ENSG00000259413, ENSG00000259424, ENSG00000259459, ENSG00000259467, ENSG00000259498, ENSG00000259522, ENSG00000259577, ENSG00000259595, ENSG00000259609, ENSG00000259632, ENSG00000259685, ENSG00000259738, ENSG00000259784, ENSG00000259788, ENSG00000259826, ENSG00000259827, ENSG00000259867, ENSG00000259910,
ENSG00000259943, ENSG00000259984, ENSG00000260000, ENSG00000260007, ENSG00000260018, ENSG00000260031, ENSG00000260081, ENSG00000260093, ENSG00000260101, ENSG00000260148, ENSG00000260170, ENSG00000260213, ENSG00000260219, ENSG00000260233, ENSG00000260235, ENSG00000260274, ENSG00000260281, ENSG00000260282, ENSG00000260285, ENSG00000260342, ENSG00000260347, ENSG00000260352, ENSG00000260404, ENSG00000260443, ENSG00000260475,
ENSG00000260493, ENSG00000260498, ENSG00000260519, ENSG00000260526, ENSG00000260565, ENSG00000260572, ENSG00000260608, ENSG00000260657, ENSG00000260669, ENSG00000260678, ENSG00000260714, ENSG00000260729, ENSG00000260735, ENSG00000260774, ENSG00000260778, ENSG00000260806, ENSG00000260870, ENSG00000260874, ENSG00000260899, ENSG00000260924, ENSG00000260927, ENSG00000260984, ENSG00000261029, ENSG00000261067, ENSG00000261071,
ENSG00000261147, ENSG00000261197, ENSG00000261202, ENSG00000261215, ENSG00000261220, ENSG00000261226, ENSG00000261242, ENSG00000261303, ENSG00000261349, ENSG00000261423, ENSG00000261431, ENSG00000261459, ENSG00000261471, ENSG00000261485, ENSG00000261553, ENSG00000261559, ENSG00000261575, ENSG00000261606, ENSG00000261620, ENSG00000261717, ENSG00000261832, ENSG00000261884, ENSG00000261886, ENSG00000262099, ENSG00000262352,
ENSG00000262481, ENSG00000262495, ENSG00000262560, ENSG00000262587, ENSG00000262633, ENSG00000262660, ENSG00000262678, ENSG00000262728, ENSG00000262818, ENSG00000262879, ENSG00000263020, ENSG00000263063, ENSG00000263082, ENSG00000263126, ENSG00000263212, ENSG00000263252, ENSG00000263293, ENSG00000263307, ENSG00000263312, ENSG00000263585, ENSG00000263620, ENSG00000263627, ENSG00000263809, ENSG00000263884, ENSG00000263934,
ENSG00000263958, ENSG00000264070, ENSG00000264116, ENSG00000264148, ENSG00000264187, ENSG00000264340, ENSG00000264345, ENSG00000264538, ENSG00000264545, ENSG00000264589, ENSG00000264668, ENSG00000264714, ENSG00000264772, ENSG00000264914, ENSG00000265008, ENSG00000265118, ENSG00000265257, ENSG00000265342, ENSG00000265818, ENSG00000265982, ENSG00000266036, ENSG00000266149, ENSG00000266441, ENSG00000266575, ENSG00000266673,
ENSG00000266718, ENSG00000266824, ENSG00000266865, ENSG00000266904, ENSG00000266929, ENSG00000266950, ENSG00000266969, ENSG00000267001, ENSG00000267002, ENSG00000267022, ENSG00000267047, ENSG00000267059, ENSG00000267110, ENSG00000267120, ENSG00000267121, ENSG00000267140, ENSG00000267144, ENSG00000267173, ENSG00000267179, ENSG00000267188, ENSG00000267228, ENSG00000267239, ENSG00000267261, ENSG00000267265, ENSG00000267278,
ENSG00000267280, ENSG00000267282, ENSG00000267287, ENSG00000267314, ENSG00000267321, ENSG00000267322, ENSG00000267334, ENSG00000267340, ENSG00000267383, ENSG00000267385, ENSG00000267389, ENSG00000267395, ENSG00000267400, ENSG00000267416, ENSG00000267422, ENSG00000267426, ENSG00000267475, ENSG00000267477, ENSG00000267532, ENSG00000267581, ENSG00000267583, ENSG00000267640, ENSG00000267642, ENSG00000267676, ENSG00000267699,
ENSG00000267740, ENSG00000267751, ENSG00000267827, ENSG00000267852, ENSG00000267858, ENSG00000267905, ENSG00000267952, ENSG00000268061, ENSG00000268107, ENSG00000268133, ENSG00000268173, ENSG00000268186, ENSG00000268230, ENSG00000268364, ENSG00000268400, ENSG00000268541, ENSG00000268564, ENSG00000268750, ENSG00000268784, ENSG00000268790, ENSG00000268858, ENSG00000268869, ENSG00000268870, ENSG00000268889, ENSG00000269014,
ENSG00000269026, ENSG00000269038, ENSG00000269054, ENSG00000269107, ENSG00000269110, ENSG00000269139, ENSG00000269303, ENSG00000269352, ENSG00000269476, ENSG00000269514, ENSG00000269533, ENSG00000269590, ENSG00000269646, ENSG00000269859, ENSG00000269921, ENSG00000269961, ENSG00000270024, ENSG00000270136, ENSG00000270149, ENSG00000270189, ENSG00000270249, ENSG00000270289, ENSG00000270299, ENSG00000270316, ENSG00000270344,
ENSG00000270394, ENSG00000270419, ENSG00000270562, ENSG00000270604, ENSG00000270607, ENSG00000270673, ENSG00000270694, ENSG00000270761, ENSG00000270775, ENSG00000270982, ENSG00000271002, ENSG00000271040, ENSG00000271099, ENSG00000271119, ENSG00000271200, ENSG00000271275, ENSG00000271335, ENSG00000271443, ENSG00000271538, ENSG00000271576, ENSG00000271741, ENSG00000271779, ENSG00000271849, ENSG00000271853, ENSG00000271855,
ENSG00000271888, ENSG00000271918, ENSG00000271938, ENSG00000271949, ENSG00000271991, ENSG00000272006, ENSG00000272053, ENSG00000272057, ENSG00000272086, ENSG00000272104, ENSG00000272145, ENSG00000272146, ENSG00000272162, ENSG00000272172, ENSG00000272192, ENSG00000272195, ENSG00000272205, ENSG00000272269, ENSG00000272273, ENSG00000272277, ENSG00000272384, ENSG00000272438, ENSG00000272459, ENSG00000272476, ENSG00000272523,
ENSG00000272524, ENSG00000272525, ENSG00000272556, ENSG00000272562, ENSG00000272617, ENSG00000272645, ENSG00000272647, ENSG00000272657, ENSG00000272662, ENSG00000272663, ENSG00000272677, ENSG00000272679, ENSG00000272721, ENSG00000272741, ENSG00000272752, ENSG00000272762, ENSG00000272822, ENSG00000272853, ENSG00000272869, ENSG00000272888, ENSG00000272894, ENSG00000272896, ENSG00000272916, ENSG00000272921, ENSG00000272931,
ENSG00000272933, ENSG00000272969, ENSG00000272980, ENSG00000272994, ENSG00000273004, ENSG00000273015, ENSG00000273025, ENSG00000273030, ENSG00000273049, ENSG00000273154, ENSG00000273155, ENSG00000273184, ENSG00000273189, ENSG00000273217, ENSG00000273249, ENSG00000273269, ENSG00000273270, ENSG00000273331, ENSG00000273345, ENSG00000273432, ENSG00000273570, ENSG00000273571, ENSG00000273596, ENSG00000273654, ENSG00000273674,
ENSG00000273677, ENSG00000273724, ENSG00000273734, ENSG00000273784, ENSG00000273806, ENSG00000273812, ENSG00000273961, ENSG00000273998, ENSG00000274086, ENSG00000274259, ENSG00000274269, ENSG00000274322, ENSG00000274344, ENSG00000274430, ENSG00000274760, ENSG00000274798, ENSG00000274813, ENSG00000274874, ENSG00000274922, ENSG00000275198, ENSG00000275294, ENSG00000275372, ENSG00000275468, ENSG00000275515, ENSG00000275527,
ENSG00000275559, ENSG00000275613, ENSG00000275645, ENSG00000275646, ENSG00000275674, ENSG00000276087, ENSG00000276089, ENSG00000276156, ENSG00000276302, ENSG00000276470, ENSG00000276507, ENSG00000276528, ENSG00000276771, ENSG00000276784, ENSG00000276805, ENSG00000276873, ENSG00000276958, ENSG00000276991, ENSG00000277072, ENSG00000277108, ENSG00000277112, ENSG00000277142, ENSG00000277269, ENSG00000277460, ENSG00000277502,
ENSG00000277511, ENSG00000277527, ENSG00000277583, ENSG00000277602, ENSG00000277782, ENSG00000277830, ENSG00000277852, ENSG00000277859, ENSG00000277916, ENSG00000277986, ENSG00000278013, ENSG00000278045, ENSG00000278050, ENSG00000278077, ENSG00000278144, ENSG00000278334, ENSG00000278404, ENSG00000278531, ENSG00000278752, ENSG00000278822, ENSG00000278865, ENSG00000278895, ENSG00000278918, ENSG00000278922, ENSG00000278934,
ENSG00000278945, ENSG00000278952, ENSG00000278962, ENSG00000278963, ENSG00000278966, ENSG00000278986, ENSG00000278993, ENSG00000279014, ENSG00000279048, ENSG00000279069, ENSG00000279114, ENSG00000279137, ENSG00000279140, ENSG00000279152, ENSG00000279198, ENSG00000279212, ENSG00000279257, ENSG00000279259, ENSG00000279283, ENSG00000279306, ENSG00000279326, ENSG00000279329, ENSG00000279363, ENSG00000279407, ENSG00000279422
